Organism: Schizosaccharomyces pombe
Source: PomBase single-locus phenotype annotations

Genes whose perturbation gives this phenotype (1):
- alp4 (gamma tubulin complex GCP2 subunit Alp4): alp4-1891 (unknown, Not assayed or wild type, microscopy) PMID:11080156; alp4-1891 (unknown, Not assayed or wild type, microscopy) PMID:11952833

Phenotype: abnormal exit from mitosis
A cellular process phenotype in which exit from mitosis is abnormal.
Identifier: FYPO:0003972
Synonyms: abnormal exit from mitosis during vegetative growth; abnormal mitotic exit
Parent terms: is a abnormal cell division during vegetative growth; is a abnormal mitotic cell cycle process
